Set: Syndecan-4-mediated signaling events
Species: Homo sapiens
Database: Harmonizome dataset PID Pathways
Link: http://public.ndexbio.org/#/network/076bc549-6196-11e5-8ac5-06603eb7f303
Set type: pathway
Association: protein-pathway associations from curated pathways
Measurement: association by literature curation

Genes (31):
CXCL12, RAC1, FN1, THBS1, PLG, ACTN1, F2, LAMA1, PRKCA, LAMA3, TNC, TFPI, CXCR4, MMP9, TNFRSF13B, ADAM12, FZD7, NUDT16L1, PRKCD, SDCBP, MDK, CCL5, FGF2, FGF6, ITGB1,
FGFR1, ITGA5, RHOA, GIPC1, SDC4, DNM2
